Organism: Danio rerio
Source: ZFIN single-gene phenotypes, by affected structure or process
Aspect: biological process

Genes whose perturbation gives this phenotype (39):
- abcc5 (ATP binding cassette subfamily C member 5): (decreased occurrence) WT + MO1-abcc5 ZDB-PUB-140520-10; (decreased occurrence) cz3325Tg + MO1-abcc5 ZDB-PUB-140520-10
- birc5a (baculoviral IAP repeat containing 5a): (disrupted) WT + MO1-birc5a ZDB-PUB-090330-14
- birc5b (baculoviral IAP repeat containing 5b): (disrupted) WT + MO1-birc5b ZDB-PUB-090330-14
- camk4 (calcium/calmodulin dependent protein kinase IV): (disrupted) WT + MO1-camk4 ZDB-PUB-140513-54
- cdk9 (cyclin dependent kinase 9): (decreased occurrence) WT + MO3-cdk9 ZDB-PUB-100719-19
- csnk2b (casein kinase 2, beta polypeptide): (disrupted) WT + MO1-csnk2b ZDB-PUB-230407-46
- csrnp1a (cysteine and serine rich nuclear protein 1a): (disrupted) AB/TU + MO1-csrnp1a ZDB-PUB-130125-16
- drc9 (dynein regulatory complex subunit 9): (disrupted) WT + MO1-drc9 ZDB-PUB-140513-54
- dre-mir-451a (microRNA 451a): (disrupted) WT + MO1-dre-mir-451a ZDB-PUB-090310-2
- drll.3 (draculin-like, tandem duplicate 3): (decreased occurrence) AB + MO1-drll.3 ZDB-PUB-140724-10
- elavl1a (ELAV like RNA binding protein 1a): (decreased occurrence) WT + MO1-elavl1a ZDB-PUB-181106-30
- epb41b: (arrested) epb41b<tu275/tu275> (TU) ZDB-PUB-021029-1
- fgf1a (fibroblast growth factor 1a): (delayed) WT + MO1-fgf1a + MO2-fgf1a ZDB-PUB-070122-40
- flvcr1 (FLVCR choline and heme transporter 1): (disrupted) sd2Tg + MO3-flvcr1 ZDB-PUB-150325-14; (disrupted) sd2Tg + MO1-flvcr1 ZDB-PUB-150325-14
- gata1a (GATA binding protein 1a): (decreased process quality) gata1a<m651/m651> ZDB-PUB-151030-7
- hsp70l (heat shock cognate 70-kd protein, like): (disrupted) WT + MO1-hsp70l ZDB-PUB-140513-54
- ikzf1 (IKAROS family zinc finger 1 (Ikaros)): (increased process quality) ikzf1<fr105/fr105> ZDB-PUB-221211-5; (increased process quality) ikzf1<t24980/t24980> ZDB-PUB-221211-5
- kdm1a (lysine demethylase 1a): (decreased process quality) kdm1a<it627/it627> (AB) ZDB-PUB-151030-7
- kmt2a (lysine methyltransferase 2A): (disrupted) WT + MO3-kmt2a ZDB-PUB-110803-6; (disrupted) WT + MO1-kmt2a ZDB-PUB-110803-6; (disrupted) WT + MO2-kmt2a ZDB-PUB-110803-6
- lpar3 (lysophosphatidic acid receptor 3): (disrupted) WT + MO2-lpar3 ZDB-PUB-110920-28; (disrupted) WT + MO3-lpar3 ZDB-PUB-110920-28
- meis1b (Meis homeobox 1 b): (disrupted) WT + MO1-meis1b ZDB-PUB-101108-31
- mims2 (mitochondrial inner membrane structural 2): (decreased process quality) cz3325Tg + MO2-fam210b ZDB-PUB-181028-3; (decreased process quality) cz3325Tg + MO1-fam210b ZDB-PUB-181028-3
- naca (nascent polypeptide associated complex subunit alpha): (decreased process quality) naca<t30953/t30953> ZDB-PUB-150929-13
- ncoa4 (nuclear receptor coactivator 4): (disrupted) cz3325Tg + MO2-ncoa4 ZDB-PUB-151006-7; (disrupted) cz3325Tg + MO1-ncoa4 ZDB-PUB-151006-7
- pdcd2 (programmed cell death 2): (arrested) sd2Tg + MO2-pdcd2 ZDB-PUB-120718-38
- pld1a (phospholipase D1a): (disrupted) WT + MO2-pld1a ZDB-PUB-090429-1
- rasa3 (RAS p21 protein activator 3): (disrupted) WT + MO1-rasa3 + MO2-rasa3 ZDB-PUB-120718-7; (disrupted) WT + MO2-rasa3 ZDB-PUB-120718-7; (disrupted) WT + MO1-rasa3 ZDB-PUB-120718-7
- rbpms (RNA binding protein, mRNA processing factor): (disrupted) WT + MO1-rbpms ZDB-PUB-161227-7
- rpl27 (ribosomal protein L27): (disrupted) WT + MO1-rpl27 ZDB-PUB-141127-4
- rps19 (ribosomal protein S19): (decreased occurrence) WT + MO2-rps19 ZDB-PUB-141002-3
- rps27.1 (ribosomal protein S27, isoform 1): (disrupted) WT + MO1-rps27.1 ZDB-PUB-141127-4
- smarcal1 (SWI/SNF related, matrix associated, actin dependent regulator of chromatin, subfamily a-like 1): (disrupted) AB + MO1-smarcal1 ZDB-PUB-100105-21
- sparc (secreted protein, acidic, cysteine-rich (osteonectin)): (decreased occurrence) AB + MO3-sparc ZDB-PUB-121206-1
- tet2 (tet methylcytosine dioxygenase 2): (disrupted) AB + MO1-tet2 ZDB-PUB-140303-33; (decreased process quality) tet2<hsi12/hsi12> ZDB-PUB-211001-3
- tfr1a (transferrin receptor 1a): (disrupted) tfr1a<t25302/t25302> (TU) ZDB-PUB-041130-10; (disrupted) tfr1a<tu25f/tu25f> ZDB-PUB-041130-10
- tgfb1b (transforming growth factor, beta 1b): (decreased occurrence) tgfb1b<zf2126/zf2126> ZDB-PUB-170624-8
- trim33 (tripartite motif containing 33): (arrested) trim33<tg234/tg234> ZDB-PUB-100719-19; (process quality) la781Tg + MO2-trim33 ZDB-PUB-100719-19; (arrested) la781Tg + MO2-trim33 ZDB-PUB-100719-19
- vhl (von Hippel-Lindau tumor suppressor): (increased occurrence) vhl<hu2117/hu2117>; sh144Tg ZDB-PUB-200422-106; (increased process quality) vhl<hu2117/hu2117> ZDB-PUB-150414-6
- zfpm1 (zinc finger protein, FOG family member 1): (decreased occurrence) zfpm1<nju204/nju204> ZDB-PUB-190107-1

Further genes annotated to more specific terms (45):
- adnp2a (ADNP homeobox 2a)
- adnp2b (ADNP homeobox 2b)
- adnpa (activity dependent neuroprotector homeobox a)
- adnpb (activity dependent neuroprotector homeobox b)
- ago2 (argonaute RISC catalytic component 2)
- bdh2 (3-hydroxybutyrate dehydrogenase 2)
- cbfa2t3 (CBFA2/RUNX1 partner transcriptional co-repressor 3)
- cdan1 (codanin 1)
- chrac1 (chromatin accessibility complex subunit 1)
- cicb (capicua transcriptional repressor b)
- eif1axb (eukaryotic translation initiation factor 1A X-linked b)
- etv7 (ETS variant transcription factor 7)
- foxc1a (forkhead box C1a)
- gon4lb (gon-4 like b)
- hif1al (hypoxia inducible factor 1 subunit alpha, like)
- hscb (HscB mitochondrial iron-sulfur cluster cochaperone)
- ints5 (integrator complex subunit 5)
- jak2a (Janus kinase 2a)
- klf17 (KLF transcription factor 17)
- klf3 (KLF transcription factor 3)
- klf6a (KLF transcription factor 6a)
- lmo4la (LIM domain only 4-like a)
- mnr
- npas4l (neuronal PAS domain protein 4 like)
- paw
- rpl11 (ribosomal protein L11)
- rpl18 (ribosomal protein L18)
- rps14 (ribosomal protein S14)
- rps29 (ribosomal protein S29)
- sf3b1 (splicing factor 3b, subunit 1)
- slc25a37 (solute carrier family 25 member 37)
- slc48a1b (solute carrier family 48 member 1b)
- smarca1 (SNF2 related chromatin remodeling ATPase 1)
- smim1 (small integral membrane protein 1)
- sti
- tnnt2a (troponin T type 2a (cardiac))
- unm_sm07
- unm_sm280
- unm_sm294
- unm_sm296
- unm_sm319
- unm_sm322
- unm_sm418
- unm_sm426
- vgll4b (vestigial-like family member 4b)

Phenotype: erythrocyte differentiation
The process in which a myeloid precursor cell acquires specializes features of an erythrocyte.
Identifier: GO:0030218
Synonyms: erythrocyte cell differentiation; erythropoiesis; RBC differentiation; red blood cell differentiation
Parent terms: is a myeloid cell differentiation; part of erythrocyte homeostasis
Child terms with annotated genes: nucleate erythrocyte differentiation (9); erythrocyte development (40); definitive erythrocyte differentiation (3); primitive erythrocyte differentiation (12)
